Organism: Candida albicans SC5314
Source: Gene Ontology annotations
Aspect: cellular component
Evidence codes: IBA biological aspect of ancestor; ISM sequence model; ISS sequence or structural similarity

Genes annotated directly (23):
- C1_07940W_A: part of, ISM PMID:20618945
- C1_08960W_A: part of, ISM PMID:20618945
- C1_08970W_A: part of, ISM PMID:20618945
- C1_10590W_A: part of, ISM PMID:20618945
- C1_12990W_A: part of, ISM PMID:20618945
- C1_13000W_A: part of, ISM PMID:20618945
- C1_13040C_A: part of, ISM PMID:20618945
- C2_02080W_A: part of, ISM PMID:20618945
- C2_05420C_A: part of, ISM PMID:20618945
- C2_05600W_A: part of, ISM PMID:20618945
- C2_06410W_A: part of, ISM PMID:20618945
- C4_01580C_A: part of, ISM PMID:20618945
- C4_01590C_A: part of, ISM PMID:20618945
- C4_01600C_A: part of, ISM PMID:20618945
- C4_01610C_A: part of, ISM PMID:20618945
- C4_01620C_A: part of, ISM PMID:20618945
- C5_01160C_A: part of, ISM PMID:20618945
- C5_03450W_A: part of, ISM PMID:20618945
- CR_06200C_A: part of, ISM PMID:20618945
- CR_06210C_A: part of, ISM PMID:20618945
- CR_06630W_A: part of, ISM PMID:20618945
- CR_10460W_A: part of, ISM PMID:20618945
- SNR52 (ncRNA): part of, ISS PMID:16600899

Genes annotated directly: part of, IBA (4):
NOP1, SNU13, SIK1, NOP5

GO term: box C/D methylation guide snoRNP complex
A ribonucleoprotein complex containing a box C/D type RNA that is capable of ribose-2'-O-methylation of target RNAs. Box C/D type RNAs are widespread in eukaryotes and in Archaea, suggesting that an RNA-based guide mechanism for directing specific RNA 2'-O-ribose methylations was present in the common ancestor of Archaea and Eukarya.
Identifier: GO:0031428
Synonyms: box C/D snoRNP ribose 2'-O methylase complex
Parent terms: is a box C/D RNP complex
